# GOMF_LAMININ_BINDING

Organism: Homo sapiens
Source: MSigDB 2026.2.Hs, GO molecular function

laminin binding

Members (25):
- RPSA (ribosomal protein SA)
- AGRN (agrin)
- LGALS1 (galectin 1)
- LRRC15 (leucine rich repeat containing 15)
- RPSA2 (ribosomal protein SA 2)
- PLEKHA2 (pleckstrin homology domain containing A2)
- THBS1 (thrombospondin 1)
- PXDN (peroxidasin)
- LACRT (lacritin)
- SHH (sonic hedgehog signaling molecule)
- CTSS (cathepsin S)
- ITGA2 (integrin subunit alpha 2)
- LGALS3 (galectin 3)
- TINAGL1 (tubulointerstitial nephritis antigen like 1)
- LYPD3 (LY6/PLAUR domain containing 3)
- ITGB1 (integrin subunit beta 1)
- NID1 (nidogen 1)
- SSC5D (scavenger receptor cysteine rich family member with 5 domains)
- BCAM (basal cell adhesion molecule (Lutheran blood group))
- ADAM9 (ADAM metallopeptidase domain 9)
- GPC1 (glypican 1)
- DAG1 (dystroglycan 1)
- ACHE (acetylcholinesterase (Yt blood group))
- ADGRG6 (adhesion G protein-coupled receptor G6)
- SLIT2 (slit guidance ligand 2)

Exact source: GO:0043236
